Organism: Homo sapiens
Source: Harmonizome dataset COMPARTMENTS Text-mining Protein Localization Evidence Scores
Set type: cellular component
Association: protein-cellular component associations from automated text-mining of biomedical literature
Measurement: association by text-mining

Genes (80):
ITGA5 ITGA6 ITGA2 ITGA4 ITGA3 FN1 CD151 ZNF354B CD9 ITGB1 LAMB2 ICAM1 CD81 TSPAN1 CD58 ITGAL VCAM1 ITGB2 THBS1 SEBOX CD63 ICAM2 CD82 LAMA3 CD44
NID1 ITGA1 LAMA4 NCAM1 PTGFRN MGAT3 CD53 IGBP1 ITGAM BSG VLDLR ICAM3 ST3GAL3 TGFB1 KLC2 ST6GAL1 MMP9 SELL RELN PHYH IL1RAP MGAT5 SELE FUT8 ST6GAL2
LGALS3 CDH1 PXN EIF4A2 KLC3 TSPAN8 TFDP3 WNT7B SLAMF1 ERVW-1 LGALS8 MMP2 DIAPH2 VCL LAMA5 CD47 CD37 BCAM NAA10 MAP3K7 TIMP2 RECK TP63 CDC42 RAC3
PKN1 RAC1 VEGFA SDC1 CD34

Gene set: integrin alpha3-beta1 complex
An integrin complex that comprises one alpha3 subunit and one beta1 subunit. (Gene Ontology, GO_0034667)
